Proximal Tubulopathy
Homo sapiens, Harmonizome dataset DisGeNET Gene-Phenotype Associations

Dysfunction of the proximal tubule, which is the portion of the duct system of the nephron of the kidney which leads from Bowman's capsule to the loop of Henle. (Human Phenotype Ontology, HP_0000114)

Link: https://www.disgenet.org/browser/0/1/0/C1839603
Set type: phenotype
Association: gene-phenotype associations curated from genetic association studies
Measurement: genetic association by data aggregation from genome-wide association and other genetic association studies

Genes (37):
- ALDOB (aldolase, fructose-bisphosphate B)
- CLCN5 (Cl-/H+ antiporter 5)
- ETFA (electron transfer flavoprotein subunit alpha)
- ETFB (electron transfer flavoprotein subunit beta)
- ETFDH (electron transfer flavoprotein dehydrogenase)
- FOXRED1 (FAD dependent oxidoreductase domain containing 1)
- MT-ND1 (mitochondrially encoded NADH dehydrogenase 1)
- MT-ND2 (mitochondrially encoded NADH dehydrogenase 2)
- MT-ND3 (mitochondrially encoded NADH dehydrogenase 3)
- NDUFA1 (NADH:ubiquinone oxidoreductase subunit A1)
- NDUFA11 (NADH:ubiquinone oxidoreductase subunit A11)
- NDUFA6 (NADH:ubiquinone oxidoreductase subunit A6)
- NDUFAF1 (NADH:ubiquinone oxidoreductase complex assembly factor 1)
- NDUFAF2 (NADH:ubiquinone oxidoreductase complex assembly factor 2)
- NDUFAF3 (NADH:ubiquinone oxidoreductase complex assembly factor 3)
- NDUFAF4 (NADH:ubiquinone oxidoreductase complex assembly factor 4)
- NDUFAF5 (NADH:ubiquinone oxidoreductase complex assembly factor 5)
- NDUFB10 (NADH:ubiquinone oxidoreductase subunit B10)
- NDUFB11 (NADH:ubiquinone oxidoreductase subunit B11)
- NDUFB3 (NADH:ubiquinone oxidoreductase subunit B3)
- NDUFB9 (NADH:ubiquinone oxidoreductase subunit B9)
- NDUFS1 (NADH:ubiquinone oxidoreductase core subunit S1)
- NDUFS2 (NADH:ubiquinone oxidoreductase core subunit S2)
- NDUFS3 (NADH:ubiquinone oxidoreductase core subunit S3)
- NDUFS4 (NADH:ubiquinone oxidoreductase subunit S4)
- NDUFS6 (NADH:ubiquinone oxidoreductase subunit S6)
- NDUFS7 (NADH:ubiquinone oxidoreductase core subunit S7)
- NDUFS8 (NADH:ubiquinone oxidoreductase core subunit S8)
- NDUFV1 (NADH:ubiquinone oxidoreductase core subunit V1)
- NDUFV2 (NADH:ubiquinone oxidoreductase core subunit V2)
- NUBPL (NUBP iron-sulfur cluster assembly factor, mitochondrial)
- OCRL (OCRL inositol polyphosphate-5-phosphatase)
- PMM2 (phosphomannomutase 2)
- RRM2B (ribonucleotide reductase regulatory TP53 inducible subunit M2B)
- SLC34A1 (solute carrier family 34 member 1)
- TIMMDC1 (translocase of inner mitochondrial membrane domain containing 1)
- TMEM126B (transmembrane protein 126B)
